# neonatal lethal pontocerebellar hypoplasia, hypotonia, and respiratory insufficiency syndrome

Organism: Rattus norvegicus
Source: Rat Genome Database disease ontology annotations
Evidence codes: ISO sequence orthology

A syndrome that is characterized in infants showing respiratory insufficiency and almost no spontaneous movement at birth, usually requiring mechanical ventilation and admission to the neonatal intensive care unit and that has material basis in compound heterozygous mutation in the ATAD3A gene on chromosome 1p36.33.

Genes annotated directly (1):
- Atad3a (ATPase family, AAA domain containing 3A): ISO from OMIM; ISO from ClinVar PMID:25741868

Identifier: DOID:0081396
Synonyms: PHRINL; PHRINL syndrome
Parent terms: is a autosomal recessive disease; is a pontocerebellar hypoplasia; is a respiratory failure; is a syndrome; is a Muscle Hypotonia
